Usher syndrome type 1F
Homo sapiens, GenCC gene-disease validity submissions

Identifier: MONDO:0011186

Genes (1):
- PCDH15 (protocadherin related 15): strong (autosomal recessive, Labcorp Genetics (formerly Invitae)) PMID:602083 PMID:11398101; definitive (autosomal recessive, G2P); definitive (autosomal recessive, Natera)
